MAPK4 (mitogen-activated protein kinase 4)
Homo sapiens, KEA3, prePPI library

Content: binding partners predicted by PrePPI

Interacting proteins (396):
AAK1, ABL1, ABL2, ABTB2, ACSL3, ACVR1C, ACVR2B, ACVRL1, AJAP1, AKT1, AKT3, ALK, AMHR2, ANK1, ANK2, ANK3, ANKAR, ANKDD1B, ANKK1, ANKRD20A1, ANKRD24, ANKRD28, ANKRD31, ANKRD33, ANKRD33B,
ANKRD34A, ANKRD34B, ANKRD37, ANKRD50, ANKRD52, ANKRD53, ANKRD63, ANKRD65, ANKRD9, ANKS1A, ANKS1B, ANKS3, ANKS4B, ARAF, ASB10, ASB12, ASB14, ASB15, ASB16, ASB18, ASPG, ATM, ATP1A1, AURKA, AURKC,
AXIN1, BCORL1, BCR, BLK, BMPR1B, BMPR2, BMX, BRAF, BRCA1, BRSK1, BRSK2, CALML3, CAMK1, CAMK1D, CAMK1G, CAMK2A, CAMK2B, CAMK2D, CAMK2G, CAMK4, CAMKK1, CAMKK2, CAMKV, CASKIN1, CCNA2,
CCNB1, CCNB2, CCND1, CCND3, CCNE1, CCNG1, CCNP, CCNT1, CDC42BPG, CDK1, CDK10, CDK11B, CDK13, CDK14, CDK15, CDK18, CDK2, CDK20, CDK4, CDK5R1, CDK5R2, CDK6, CDK7, CDK9, CDKL2,
CDKL4, CDKN2A, CHEK1, CHUK, CIT, CLK2, CLK3, CNPPD1, COQ8A, CRK, CSNK1A1, CSNK1A1L, CSNK1E, CSNK1G1, CSNK1G2, CSNK1G3, CSNK2A1, CSNK2A2, CSNK2A3, DAPK1, DAPK2, DAPK3, DCLK1, DCLK2, DDR1,
DGKI, DGKZ, DIPK1B, DIPK1C, DIPK2A, DIPK2B, DMPK, DUSP10, DYRK1A, DYRK1B, DYRK3, EGFR, EHMT1, EP300, EPHA10, EPHA2, EPHA4, EPHA5, EPHA6, EPHA8, EPHB2, ERBB2, ERBB3, ERBB4, ERC1,
ERN2, ESPN, ESPNL, ESR1, FASTKD5, FEM1C, FES, FGFR2, FGFR3, FGFR4, FLT4, FRMPD4, FYN, GAB1, GAB2, GRK1, GRK2, GRK4, GRK5, GRK7, GSG1L, GSK3A, GSK3B, GUCY2F, HACE1,
HIPK1, HIPK3, HIPK4, HNRNPH1, HOXB1, HSP90AA1, HSP90AB1, HUNK, IGF1R, IKBKE, ILK, INSR, INSRR, INVS, IRAK1, IRAK4, ITK, JAK1, JAK2, JAK3, KALRN, KIDINS220, KIT, KSR1, KSR2,
LATS1, LATS2, LCK, LHX5, LIMK1, LIMK2, LMTK1, LMTK3, LTK, LYN, MAK, MAP2K1, MAP2K2, MAP2K3, MAP2K6, MAP2K7, MAP3K10, MAP3K11, MAP3K15, MAP3K19, MAP3K2, MAP3K20, MAP3K21, MAP3K3, MAP3K4,
MAP3K5, MAP3K6, MAP3K7, MAP3K8, MAP4K1, MAPK1, MAPK11, MAPK12, MAPK15, MAPK3, MAPK4, MAPK6, MAPK8, MAPK8IP1, MAPK8IP3, MAPKAPK2, MAPKAPK5, MARK2, MARK4, MAST1, MAST2, MAST4, MATK, MIB2, MINK1,
MOS, MUSK, MYLK, MYLK3, MYLK4, MYO3B, NEK10, NEK3, NEK4, NEK5, NEK6, NEK7, NEK9, NIM1K, NKD2, NLK, NOTCH1, NOTCH4, NPR1, NRBP2, NTRK1, NYAP1, OBSCN, OSBPL1A, OXSR1,
PAK1, PAK2, PAK3, PAK4, PAK5, PAK6, PDPK1, PDPK2P, PFKP, PHKG1, PHKG2, PIM1, PIM3, PKDCC, PKMYT1, PKN1, PKN3, PLK1, PLK2, PLK3, PLK5, PNCK, PPARGC1A, PPFIA4, PPP1R12C,
PPP1R16A, PPP1R27, PRKAA1, PRKACA, PRKACB, PRKACG, PRKAR1A, PRKAR1B, PRKAR2A, PRKAR2B, PRKCA, PRKCB, PRKCD, PRKCE, PRKCG, PRKCI, PRKCQ, PRKCZ, PRKD1, PRKD2, PRKD3, PRKG1, PRKX, PRKY, PSKH1,
PSKH2, PSMA7, PTK2, PTK2B, PTK6, PTPN5, PXK, RAF1, RET, RIOK3, ROCK1, ROR1, RPS6KA1, RPS6KA2, RPS6KA4, RPS6KB2, RPS6KC1, RPS6KL1, SBK2, SCYL1, SCYL3, SFN, SFXN2, SGK1, SGK2,
SGK3, SIK1, SIK3, SMAD3, SOCS1, SOCS3, SPEG, SQSTM1, SRC, SRMS, SRPK2, SRPK3, STAT1, STK11, STK25, STK32A, STK32C, STK38, STK40, STKLD1, TANC2, TAOK1, TAOK2, TECR, TEX14,
TGFBR1, TLCD3A, TNK2, TNNI3K, TRIB1, TRIB3, TRIM28, TSSK2, TSSK6, TTBK1, TTBK2, UBE3A, USH1G, VRK3, WNK2, YES1, YWHAB, YWHAE, YWHAG, YWHAQ, YWHAZ
